lipoteichoic acid binding
Danio rerio, Gene Ontology annotations

Binding to lipoteichoic acid.

Identifier: GO:0070891
Parent terms: is a carbohydrate derivative binding
Aspect: molecular function
Evidence codes: IDA direct assay

Genes annotated directly (3):
- hamp (hepcidin antimicrobial peptide): enables, IDA PMID:24787654
- vtg2 (vitellogenin 2): enables, IDA PMID:23867754
- cd59a (CD59 molecule (CD59 blood group) a): enables, IDA PMID:23707788
